# mitotic cytokinesis checkpoint signaling

Organism: Candida dubliniensis CD36
Source: Gene Ontology annotations
Aspect: biological process
Evidence codes: IEA electronic annotation

A signaling process that contributes to a mitotic cell cycle checkpoint that detects a defect in cytokinesis and prevents further rounds of nuclear division until cytokinesis is completed.

Genes annotated directly (3):
- BMH1 (14-3-3 family protein): acts upstream of or within, IEA
- CDC14 (phosphoprotein phosphatase): acts upstream of or within, IEA
- DBF2 (serine/threonine-protein kinase): acts upstream of or within, IEA

Identifier: GO:0044878
Synonyms: mitotic cytokinesis checkpoint; signal transduction involved in mitotic cytokinesis checkpoint; signaling pathway involved in mitotic cytokinesis checkpoint; signalling cascade involved in mitotic cytokinesis checkpoint
Parent terms: is a mitotic cell cycle checkpoint signaling; is a negative regulation of G2/M transition of mitotic cell cycle
